Organism: Mus musculus (genes given as human orthologs)
Source: Harmonizome dataset WikiPathways Pathways 2014
Set type: pathway

Genes (77):
- DRD2 (dopamine receptor D2)
- HTR1D (5-hydroxytryptamine receptor 1D)
- FZD5 (frizzled class receptor 5)
- OR4B1 (olfactory receptor family 4 subfamily B member 1)
- IRX6 (iroquois homeobox 6)
- FZD2 (frizzled class receptor 2)
- CELSR1 (cadherin EGF LAG seven-pass G-type receptor 1)
- DRD1 (dopamine receptor D1)
- OR11G2 (olfactory receptor family 11 subfamily G member 2)
- OR7A5 (olfactory receptor family 7 subfamily A member 5)
- GPR88 (G protein-coupled receptor 88)
- VIPR1 (vasoactive intestinal peptide receptor 1)
- ADORA3 (adenosine A3 receptor)
- GPR39 (G protein-coupled receptor 39)
- OR8D1 (olfactory receptor family 8 subfamily D member 1)
- S1PR2 (sphingosine-1-phosphate receptor 2)
- OR2AG2 (olfactory receptor family 2 subfamily AG member 2)
- ADGRE5 (adhesion G protein-coupled receptor E5)
- XCR1 (X-C motif chemokine receptor 1)
- GPR37L1 (G protein-coupled receptor 37 like 1)
- RRH (retinal pigment epithelium-derived rhodopsin homolog)
- GPR162 (G protein-coupled receptor 162)
- DRD5 (dopamine receptor D5)
- OR2V1 (olfactory receptor family 2 subfamily V member 1)
- GPR83 (G protein-coupled receptor 83)
- FZD1 (frizzled class receptor 1)
- OPRM1 (opioid receptor mu 1)
- PTH2R (parathyroid hormone 2 receptor)
- OR1A1 (olfactory receptor family 1 subfamily A member 1)
- CCR10 (C-C motif chemokine receptor 10)
- SMO (smoothened, frizzled class receptor)
- ADRB1 (adrenoceptor beta 1)
- GPR84 (G protein-coupled receptor 84)
- HTR1A (5-hydroxytryptamine receptor 1A)
- MC4R (melanocortin 4 receptor)
- CNR1 (cannabinoid receptor 1)
- FZD9 (frizzled class receptor 9)
- OR2T1 (olfactory receptor family 2 subfamily T member 1)
- OR3A2 (olfactory receptor family 3 subfamily A member 2)
- EDNRA (endothelin receptor type A)
- GRM1 (glutamate metabotropic receptor 1)
- OR7A17 (olfactory receptor family 7 subfamily A member 17)
- GPR132 (G protein-coupled receptor 132)
- FZD7 (frizzled class receptor 7)
- OR1J1 (olfactory receptor family 1 subfamily J member 1)
- CELSR3 (cadherin EGF LAG seven-pass G-type receptor 3)
- S1PR5 (sphingosine-1-phosphate receptor 5)
- S1PR1 (sphingosine-1-phosphate receptor 1)
- ADRB2 (adrenoceptor beta 2)
- ACKR1 (atypical chemokine receptor 1 (Duffy blood group))
- GABBR1 (gamma-aminobutyric acid type B receptor subunit 1)
- ADGRG1 (adhesion G protein-coupled receptor G1)
- OPRK1 (opioid receptor kappa 1)
- OR3A1 (olfactory receptor family 3 subfamily A member 1)
- ADGRF4 (adhesion G protein-coupled receptor F4)
- OR1M1 (olfactory receptor family 1 subfamily M member 1)
- MTNR1B (melatonin receptor 1B)
- GHSR (growth hormone secretagogue receptor)
- LTB4R2 (leukotriene B4 receptor 2)
- ADORA1 (adenosine A1 receptor)
- TAS1R1 (taste 1 receptor member 1)
- OR6A2 (olfactory receptor family 6 subfamily A member 2)
- TACR3 (tachykinin receptor 3)
- SSTR5 (somatostatin receptor 5)
- OR1D2 (olfactory receptor family 1 subfamily D member 2)
- CYSLTR1 (cysteinyl leukotriene receptor 1)
- PROKR1 (prokineticin receptor 1)
- CASR (calcium sensing receptor)
- CCR7 (C-C motif chemokine receptor 7)
- GPR34 (G protein-coupled receptor 34)
- OR2W1 (olfactory receptor family 2 subfamily W member 1)
- CALCR (calcitonin receptor)
- GPR146 (G protein-coupled receptor 146)
- GPR143 (G protein-coupled receptor 143)
- CELSR2 (cadherin EGF LAG seven-pass G-type receptor 2)
- OPRL1 (opioid related nociceptin receptor 1)
- OR2B6 (olfactory receptor family 2 subfamily B member 6)

Gene set: GPCRs, Other(Mus musculus)
Link: http://www.wikipathways.org/instance/WP41_r78413
